Organism: Drosophila melanogaster
Source: Gene Ontology annotations
Aspect: molecular function
Evidence codes: IBA biological aspect of ancestor; IEA electronic annotation; IMP mutant phenotype

Genes annotated directly (2):
- Pss (Phosphatidylserine synthase): enables, IMP PMID:31869331
- CG15651 (uncharacterized protein): enables, IBA

Genes annotated directly: enables, IEA (7):
- bbc (bb in a boxcar)
- Pis (Phosphatidylinositol synthase)
- SMSr (Sphingomyelin synthase related)
- Alg7 (Alg7 dolichyl-phosphate N-acetylglucosaminephosphotransferase)
- CG7149 (uncharacterized protein)
- CG33116 (uncharacterized protein)
- CLS (Cardiolipin synthase)

Further genes annotated to more specific terms (10):
CG13978, CG32099, CG4907, CG5342, CG6790, Cpes, PGS1, PIG-G, PIG-N, PIG-O

GO term: phosphotransferase activity, for other substituted phosphate groups
Catalysis of the transfer of a substituted phosphate group, other than diphosphate or nucleotidyl residues, from one compound (donor) to a another (acceptor).
Identifier: GO:0016780
Parent terms: is a transferase activity, transferring phosphorus-containing groups
Child terms with annotated genes: ceramide phosphoethanolamine synthase activity (2); UDP-N-acetylglucosamine-dolichyl-phosphate N-acetylglucosaminephosphotransferase activity (1); holo-[acyl-carrier-protein] synthase activity (1); CDP-alcohol phosphatidyltransferase activity (5); phosphatidyltransferase activity (1); sphingomyelin synthase activity (1); ceramide cholinephosphotransferase activity (1); mannose-ethanolamine phosphotransferase activity (7); L-serine-phosphatidylethanolamine phosphatidyltransferase activity (1); L-serine-phosphatidylcholine phosphatidyltransferase activity (1)
